# deoxyribose-phosphate aldolase activity

Organism: Aspergillus nidulans FGSC A4
Source: Gene Ontology annotations
Aspect: molecular function
Evidence codes: IBA biological aspect of ancestor; IEA electronic annotation

Catalysis of the reaction: 2-deoxy-D-ribose 5-phosphate = D-glyceraldehyde 3-phosphate + acetaldehyde.

Genes annotated directly (1):
- ANIA_04772 (uncharacterized protein): enables, IBA; IEA

Identifier: GO:0004139
Parent terms: is a aldehyde-lyase activity
